# PMC5793173 F3

Organism: Homo sapiens
Source: Enrichr library PFOCR Pathways 2023
Set type: genes read from a pathway figure of a published paper
Resource: https://pfocr.wikipathways.org/

Genes (14):
- BMP4 (bone morphogenetic protein 4)
- DKK1 (dickkopf Wnt signaling pathway inhibitor 1)
- LATS1 (large tumor suppressor kinase 1)
- LATS2 (large tumor suppressor kinase 2)
- LRP5 (LDL receptor related protein 5)
- LRP6 (LDL receptor related protein 6)
- MOB1A (MOB kinase activator 1A)
- MOB1B (MOB kinase activator 1B)
- MST1 (macrophage stimulating 1)
- RHO (rhodopsin)
- SAV1 (salvador family WW domain containing protein 1)
- TAFAZZIN (tafazzin, phospholipid-lysophospholipid transacylase)
- WNT5A (Wnt family member 5A)
- YAP1 (Yes1 associated transcriptional regulator)

Study: PMC5793173
